glutaminase activity
Macaca mulatta, Gene Ontology annotations

Catalysis of the reaction: L-glutamine + H2O = L-glutamate + NH4+.

Identifier: GO:0004359
Parent terms: is a hydrolase activity, acting on carbon-nitrogen (but not peptide) bonds, in linear amides
Aspect: molecular function
Evidence codes: IBA biological aspect of ancestor; IEA electronic annotation

Genes annotated directly (5):
- QRSL1 (glutaminyl-tRNA amidotransferase subunit QRSL1): enables, IEA
- GLS (glutaminase): enables, IEA; IBA
- NADSYN1 (NAD synthetase 1): enables, IEA
- CAD (carbamoyl-phosphate synthetase 2, aspartate transcarbamylase, and dihydroorotase): enables, IEA
- GLS2 (glutaminase 2): enables, IEA; IBA
